Organism: Candida parapsilosis CDC317
Source: Gene Ontology annotations
Aspect: cellular component
Evidence codes: IEA electronic annotation

Genes annotated directly (1):
- ARC18 (Arc18p): located in, IEA

Further genes annotated to more specific terms (2):
SAC6, TPM2

GO term: actin filament bundle
An assembly of actin filaments that are on the same axis but may be oriented with the same or opposite polarities and may be packed with different levels of tightness.
Identifier: GO:0032432
Parent terms: is a cellular anatomical structure; part of actin cytoskeleton
Child terms with annotated genes: parallel actin filament bundle (2)
